HMG20A (high mobility group 20A)
Homo sapiens, ChEA3 tissue library, endocrine glands

Content: genes co-expressed with the factor in samples of this tissue

Co-expressed genes (300):
TCAIM, NCK1, RP11-175P19.2, FANCL, CMTR2, PRTFDC1, ERI2, ABCA11P, HPRT1, NTAN1P2, RPL21P44, CTD-2370N5.3, LINC00265-2P, RP11-814E24.3, HESX1, RP11-467H10.1, DDX59, SIGLEC12, GPHRA, SKP1P1, BNIP2, AC015688.3, PROZ, TTF1, RP1-121G13.3,
TBX19, ZNF75D, RP11-82O19.2, CXCR2P1, ZRSR2P1, HSPE1P27, FGL1, ORMDL1, CD200R1, AC069154.4, RP11-458I7.1, RP11-139K1.2, DAB2, GLRA2, RP11-439E19.6, RBMXL2, C22orf42, RP5-1009N12.1, WDR45BP1, CCSAP, VNN1, WDR75, SYF2P2, MMD, ZDHHC11,
MTND1P11, SLC35B3, RP11-501C14.7, TKTL1, RP11-40B20.1, TASL, MTND6P7, RP11-466C23.5, PPAT, SPIC, ADGRE4P, GLULP3, FCGR3A, RHOXF1, LGALS9B, NPL, UBE2V2P2, IRF8, TMIGD3, RPL7L1P9, ARHGAP25, MIA-RAB4B, HPGDS, FOLR2, CHAC2,
GPBAR1, BORA, RPL35P6, RP11-545M17.3, OXSM, CTBS, DCLRE1CP1, RNFT1P3, HAVCR2, RP11-136I14.3, ZNF479, PWP2, BANF1P4, MTERF3, CD200R1L, EBI3, SIGLEC9, SIGLEC29P, WI2-89927D4.1, APBB1IP, SNRPCP4, TAF9B, RUBCNL, COX7CP1, AC074141.1,
NUDT16L2P, WBP1LP7, RP4-717M23.2, DOK2, NMI, SPATA1, SIGLEC14, HK3, RP11-1319K7.1, RP11-195E2.2, SEPTIN7P5, SNHG28, CYP2T1P, PRSS46P, PRELID3BP3, KRTAP4-11, CYP2A6, UBE2Q2P6, ATG4C, RECQL, AC005017.2, GABRA6, PP2D1, IKZF5, SMARCAD1,
CPNE8, HNMT, DEF6, POU3F2, CIR1P2, SRSF10, RAB1A, WDR37, RP3-497J21.1, ATAD1, SETDB1, GAB3, GPR84, LILRA2, CEACAM21, RP11-302B13.1, CEACAM4, RP11-1195F20.7, STX7, ZFAND1, GTF2H2C_2, RP11-188C12.2, VPS8, GIMAP1, AASDH,
OFCC1, CTA-246H3.11, PIP5K1P2, CRYBB1, RP11-3J10.7, HNRNPA1P31, TAS2R31, LAGE3P1, RPL31P12, RPL7P41, MARCHF1, KRT8P41, OR10AE1P, HACL1, RARS1P1, MESP2, FOXR1, ARFGAP3, RP4-595K12.2, SEC24C, RP11-157J24.1, C1QL3, POC1A, RP11-364P2.2, SRSF7,
ITSN1, IFI44L, GSTP1P1, KRT18P5, MLLT10, SLF2, EPC2, TUBGCP3, DNAJC9, RP11-392A14.9, AC118758.1, STARD3NL, ZNF12, PTCD3, TMEM14DP, CTD-2311A18.1, KBTBD7, ARHGEF7, RPL7P16, MIS18BP1, COPB1, C6orf62, MSTO1, IKBKE, PPATP1,
GLE1, HMGB3P23, ATP5PDP4, GPR34, TVP23B, CNPY1, PIP4K2A, SKAP2, RP11-321N4.5, PHB1P19, HMGB1P3, CNRIP1, RP11-410L14.1, KRT8P48, ZBTB1, EFTUD2, PARL, TMX2, RNASE1, XXYLT1, ZNF248, LYSMD2, BTRC, GLULP4, NRROS,
HRH2, SRP54, CD5L, JAML, CMKLR1, AZI2, EIF4BP5, NPM1P17, GNGT2, CH17-13I23.1, CDC27, ATXN7, LRRC39, GORAB, MSH6, ST6GALNAC4P1, NRBF2, GEMIN7, RP11-756P10.3, ELMO2, RPSAP2, CCT6A2P, MRPL45, CYRIB, VPS26A,
LAP3P2, CCN6, PSMD14, OIP5, RAB40A, MROH9, PRMT5, ETV7, MDH1, UBE3B, CTD-2510F5.6, ZNF830, BBS10, DUXA, ZCCHC8, TMSB4XP2, RP11-444J21.2, OXT, POLR3F, FEZ1, DUTP8, YWHAQ, SLC25A46, AC002056.3, RP4-814D15.2,
DHDH, STAG3, NDUFAF7, RP11-507K13.4, RPL36AP10, AP000705.8, RP11-274B18.3, MTND5P15, RP11-534I8.1, RP11-754I20.3, VDAC1P10, RAB40AL, SUMO1P3, GAPDHP37, KRT18P26, SNX19P1, PUM3, SUPT20HL2, DUSP12, PACRGL, RP11-213G2.3, RP11-215D10.1, HMOX1, AL031601.4, METTL14
